Relations of Homo sapiens LIPK in curated interaction databases, through Pathway Commons

LIPK interacts with ABHD17B (BioGRID) [PMID 33961781]; ADAMTS17 (BioGRID) [PMID 33961781]; CTDSP1 (BioGRID) [PMID 33961781]; DCAF8 (BioGRID) [PMID 33961781]; ITPA (BioGRID) [PMID 33961781]; LAMC1 (BioGRID) [PMID 33961781]; SEL1L (BioGRID) [PMID 33961781].